Gene set: EXOSC9
Species: Homo sapiens
Database: Enrichr library huMAP
Set type: proteins that physically interact with the named protein or belong to its complex
Resource: http://proteincomplexes.org/

Genes (13):
- C1D (C1D nuclear receptor corepressor)
- DIS3 (DIS3 exosome endoribonuclease and 3'-5' exoribonuclease)
- DIS3L (DIS3 like exosome 3'-5' exoribonuclease)
- EXOSC1 (exosome component 1)
- EXOSC10 (exosome component 10)
- EXOSC2 (exosome component 2)
- EXOSC3 (exosome component 3)
- EXOSC4 (exosome component 4)
- EXOSC5 (exosome component 5)
- EXOSC6 (exosome component 6)
- EXOSC7 (exosome component 7)
- EXOSC8 (exosome component 8)
- MPHOSPH6 (M-phase phosphoprotein 6)
